microRNA set: positive regulation of macrophage chemotaxis (GO:0010759)
Species: Homo sapiens
Database: miEAA, GO Annotations indirect mature

microRNAs (465):
hsa-let-7a-5p, hsa-let-7b-5p, hsa-let-7c-5p, hsa-let-7d-5p, hsa-let-7e-5p, hsa-let-7f-5p, hsa-let-7g-3p, hsa-let-7g-5p, hsa-let-7i-5p, hsa-miR-1-3p, hsa-miR-106a-5p, hsa-miR-106b-5p, hsa-miR-1200, hsa-miR-1205, hsa-miR-1207-3p, hsa-miR-1207-5p, hsa-miR-122-5p, hsa-miR-1229-3p, hsa-miR-1236-3p, hsa-miR-124-3p, hsa-miR-1244, hsa-miR-1252-3p, hsa-miR-1255a, hsa-miR-1255b-5p, hsa-miR-1257,
hsa-miR-125a-3p, hsa-miR-125a-5p, hsa-miR-1266-5p, hsa-miR-1268a, hsa-miR-1268b, hsa-miR-1269a, hsa-miR-1269b, hsa-miR-128-3p, hsa-miR-129-5p, hsa-miR-1297, hsa-miR-1306-5p, hsa-miR-1307-3p, hsa-miR-130a-3p, hsa-miR-130b-3p, hsa-miR-132-3p, hsa-miR-1321, hsa-miR-1324, hsa-miR-1343-5p, hsa-miR-135a-5p, hsa-miR-138-5p, hsa-miR-142-5p, hsa-miR-143-3p, hsa-miR-143-5p, hsa-miR-144-3p, hsa-miR-146a-5p,
hsa-miR-1470, hsa-miR-147a, hsa-miR-148b-3p, hsa-miR-150-5p, hsa-miR-152-3p, hsa-miR-154-3p, hsa-miR-155-5p, hsa-miR-15b-5p, hsa-miR-16-1-3p, hsa-miR-17-5p, hsa-miR-181a-5p, hsa-miR-181b-2-3p, hsa-miR-181b-3p, hsa-miR-182-5p, hsa-miR-1827, hsa-miR-184, hsa-miR-185-3p, hsa-miR-185-5p, hsa-miR-186-3p, hsa-miR-18b-3p, hsa-miR-190a-3p, hsa-miR-1910-3p, hsa-miR-193a-3p, hsa-miR-196a-5p, hsa-miR-196b-5p,
hsa-miR-197-3p, hsa-miR-1976, hsa-miR-198, hsa-miR-199a-3p, hsa-miR-19a-3p, hsa-miR-19b-3p, hsa-miR-202-3p, hsa-miR-208b-5p, hsa-miR-20a-5p, hsa-miR-20b-5p, hsa-miR-21-5p, hsa-miR-211-3p, hsa-miR-2110, hsa-miR-2117, hsa-miR-214-3p, hsa-miR-216a-3p, hsa-miR-216b-5p, hsa-miR-22-3p, hsa-miR-224-5p, hsa-miR-2467-3p, hsa-miR-26a-5p, hsa-miR-26b-5p, hsa-miR-27a-3p, hsa-miR-27b-3p, hsa-miR-28-5p,
hsa-miR-297, hsa-miR-298, hsa-miR-301a-3p, hsa-miR-301b-3p, hsa-miR-302a-3p, hsa-miR-302b-3p, hsa-miR-302c-3p, hsa-miR-302d-3p, hsa-miR-302e, hsa-miR-3065-5p, hsa-miR-30a-3p, hsa-miR-30a-5p, hsa-miR-30b-5p, hsa-miR-30c-5p, hsa-miR-30d-5p, hsa-miR-30e-5p, hsa-miR-3121-3p, hsa-miR-3126-5p, hsa-miR-3127-3p, hsa-miR-3135b, hsa-miR-3140-5p, hsa-miR-3149, hsa-miR-3150a-3p, hsa-miR-3150b-3p, hsa-miR-3151-5p,
hsa-miR-3156-3p, hsa-miR-3157-3p, hsa-miR-3157-5p, hsa-miR-3158-5p, hsa-miR-3163, hsa-miR-3166, hsa-miR-3175, hsa-miR-3183, hsa-miR-320a-3p, hsa-miR-320b, hsa-miR-320c, hsa-miR-320d, hsa-miR-329-3p, hsa-miR-331-3p, hsa-miR-335-5p, hsa-miR-339-3p, hsa-miR-34a-5p, hsa-miR-3529-3p, hsa-miR-3605-5p, hsa-miR-3609, hsa-miR-3612, hsa-miR-3613-3p, hsa-miR-3614-3p, hsa-miR-3616-5p, hsa-miR-3652,
hsa-miR-3658, hsa-miR-3662, hsa-miR-3664-3p, hsa-miR-3665, hsa-miR-3666, hsa-miR-3681-3p, hsa-miR-3714, hsa-miR-371b-3p, hsa-miR-372-3p, hsa-miR-373-3p, hsa-miR-375-3p, hsa-miR-377-5p, hsa-miR-378a-3p, hsa-miR-379-3p, hsa-miR-379-5p, hsa-miR-380-3p, hsa-miR-3910, hsa-miR-3927-3p, hsa-miR-3927-5p, hsa-miR-3936, hsa-miR-410-3p, hsa-miR-411-3p, hsa-miR-423-3p, hsa-miR-4252, hsa-miR-4253,
hsa-miR-4255, hsa-miR-4257, hsa-miR-4261, hsa-miR-4270, hsa-miR-4271, hsa-miR-4273, hsa-miR-4276, hsa-miR-4278, hsa-miR-4279, hsa-miR-4283, hsa-miR-4286, hsa-miR-4287, hsa-miR-4295, hsa-miR-4297, hsa-miR-4301, hsa-miR-4302, hsa-miR-4306, hsa-miR-4324, hsa-miR-4418, hsa-miR-4420, hsa-miR-4429, hsa-miR-4430, hsa-miR-4433a-3p, hsa-miR-4438, hsa-miR-4441,
hsa-miR-4450, hsa-miR-4456, hsa-miR-4458, hsa-miR-4465, hsa-miR-4468, hsa-miR-4469, hsa-miR-4477a, hsa-miR-4489, hsa-miR-4492, hsa-miR-4495, hsa-miR-4498, hsa-miR-449b-3p, hsa-miR-4500, hsa-miR-4505, hsa-miR-450a-2-3p, hsa-miR-4514, hsa-miR-4518, hsa-miR-451a, hsa-miR-4520-2-3p, hsa-miR-4528, hsa-miR-4529-3p, hsa-miR-4535, hsa-miR-4537, hsa-miR-454-3p, hsa-miR-454-5p,
hsa-miR-455-3p, hsa-miR-4637, hsa-miR-4638-5p, hsa-miR-4639-3p, hsa-miR-4640-5p, hsa-miR-4643, hsa-miR-4644, hsa-miR-4651, hsa-miR-4655-5p, hsa-miR-4659a-3p, hsa-miR-4659b-3p, hsa-miR-4667-3p, hsa-miR-4667-5p, hsa-miR-4675, hsa-miR-4685-3p, hsa-miR-4689, hsa-miR-4691-3p, hsa-miR-4691-5p, hsa-miR-4692, hsa-miR-4693-3p, hsa-miR-4694-3p, hsa-miR-4695-3p, hsa-miR-4700-5p, hsa-miR-4703-3p, hsa-miR-4708-5p,
hsa-miR-4722-3p, hsa-miR-4723-3p, hsa-miR-4725-3p, hsa-miR-4726-5p, hsa-miR-4731-5p, hsa-miR-4735-5p, hsa-miR-4739, hsa-miR-4741, hsa-miR-4756-5p, hsa-miR-4761-3p, hsa-miR-4763-3p, hsa-miR-4768-3p, hsa-miR-4768-5p, hsa-miR-4770, hsa-miR-4775, hsa-miR-4778-3p, hsa-miR-4784, hsa-miR-4795-5p, hsa-miR-4796-3p, hsa-miR-483-5p, hsa-miR-487a-3p, hsa-miR-487b-3p, hsa-miR-491-5p, hsa-miR-492, hsa-miR-494-3p,
hsa-miR-498-5p, hsa-miR-499a-3p, hsa-miR-499b-3p, hsa-miR-5000-5p, hsa-miR-5001-5p, hsa-miR-5003-5p, hsa-miR-5009-5p, hsa-miR-502-5p, hsa-miR-504-3p, hsa-miR-505-3p, hsa-miR-5088-3p, hsa-miR-5089-5p, hsa-miR-509-3-5p, hsa-miR-509-5p, hsa-miR-511-5p, hsa-miR-512-3p, hsa-miR-513a-5p, hsa-miR-5190, hsa-miR-5192, hsa-miR-519a-3p, hsa-miR-519b-3p, hsa-miR-519c-3p, hsa-miR-519d-3p, hsa-miR-520a-3p, hsa-miR-520b-3p,
hsa-miR-520c-3p, hsa-miR-520d-3p, hsa-miR-520e-3p, hsa-miR-520g-3p, hsa-miR-520h, hsa-miR-526b-3p, hsa-miR-532-3p, hsa-miR-541-3p, hsa-miR-543, hsa-miR-544b, hsa-miR-545-5p, hsa-miR-548ag, hsa-miR-548ah-5p, hsa-miR-548ai, hsa-miR-548ba, hsa-miR-548c-3p, hsa-miR-548m, hsa-miR-550a-3p, hsa-miR-551b-5p, hsa-miR-5580-5p, hsa-miR-5581-5p, hsa-miR-5589-5p, hsa-miR-5590-3p, hsa-miR-567, hsa-miR-568,
hsa-miR-5680, hsa-miR-5693, hsa-miR-5698, hsa-miR-570-5p, hsa-miR-573, hsa-miR-5787, hsa-miR-584-5p, hsa-miR-585-3p, hsa-miR-590-3p, hsa-miR-595, hsa-miR-605-3p, hsa-miR-608, hsa-miR-6085, hsa-miR-6086, hsa-miR-6088, hsa-miR-6132, hsa-miR-6134, hsa-miR-619-5p, hsa-miR-627-3p, hsa-miR-629-3p, hsa-miR-646, hsa-miR-648, hsa-miR-6499-3p, hsa-miR-650, hsa-miR-6504-3p,
hsa-miR-6506-5p, hsa-miR-6508-3p, hsa-miR-6511a-5p, hsa-miR-6512-3p, hsa-miR-6513-3p, hsa-miR-6515-3p, hsa-miR-6516-5p, hsa-miR-654-5p, hsa-miR-657, hsa-miR-659-5p, hsa-miR-660-3p, hsa-miR-668-3p, hsa-miR-6720-5p, hsa-miR-6727-3p, hsa-miR-6733-3p, hsa-miR-6734-3p, hsa-miR-6741-3p, hsa-miR-6747-3p, hsa-miR-6749-3p, hsa-miR-675-3p, hsa-miR-6754-5p, hsa-miR-6756-3p, hsa-miR-6756-5p, hsa-miR-6758-3p, hsa-miR-6763-5p,
hsa-miR-6766-5p, hsa-miR-6769a-5p, hsa-miR-6769b-3p, hsa-miR-6769b-5p, hsa-miR-6773-3p, hsa-miR-6777-3p, hsa-miR-6777-5p, hsa-miR-6778-3p, hsa-miR-6780a-3p, hsa-miR-6780b-5p, hsa-miR-6782-5p, hsa-miR-6786-3p, hsa-miR-6789-3p, hsa-miR-6789-5p, hsa-miR-6791-3p, hsa-miR-6792-3p, hsa-miR-6793-3p, hsa-miR-6807-5p, hsa-miR-6808-3p, hsa-miR-6808-5p, hsa-miR-6809-5p, hsa-miR-6810-5p, hsa-miR-6813-5p, hsa-miR-6814-5p, hsa-miR-6817-3p,
hsa-miR-6818-5p, hsa-miR-6823-5p, hsa-miR-6824-5p, hsa-miR-6825-3p, hsa-miR-6825-5p, hsa-miR-6829-3p, hsa-miR-6830-3p, hsa-miR-6831-5p, hsa-miR-6833-3p, hsa-miR-6836-5p, hsa-miR-6845-3p, hsa-miR-6846-3p, hsa-miR-6849-3p, hsa-miR-6853-5p, hsa-miR-6857-5p, hsa-miR-6858-5p, hsa-miR-6859-3p, hsa-miR-6861-3p, hsa-miR-6862-5p, hsa-miR-6867-3p, hsa-miR-6869-5p, hsa-miR-6873-3p, hsa-miR-6873-5p, hsa-miR-6875-3p, hsa-miR-6875-5p,
hsa-miR-6881-3p, hsa-miR-6882-5p, hsa-miR-6883-3p, hsa-miR-6888-5p, hsa-miR-6889-5p, hsa-miR-6893-5p, hsa-miR-6894-5p, hsa-miR-7-1-3p, hsa-miR-7-2-3p, hsa-miR-7-5p, hsa-miR-7110-3p, hsa-miR-7111-3p, hsa-miR-7113-3p, hsa-miR-7151-3p, hsa-miR-7154-3p, hsa-miR-7156-5p, hsa-miR-762, hsa-miR-765, hsa-miR-766-3p, hsa-miR-766-5p, hsa-miR-769-5p, hsa-miR-7845-5p, hsa-miR-7847-3p, hsa-miR-7850-5p, hsa-miR-7854-3p,
hsa-miR-7973, hsa-miR-8058, hsa-miR-8062, hsa-miR-8084, hsa-miR-8089, hsa-miR-9-3p, hsa-miR-9-5p, hsa-miR-92a-2-5p, hsa-miR-92a-3p, hsa-miR-92b-3p, hsa-miR-93-5p, hsa-miR-939-5p, hsa-miR-940, hsa-miR-942-5p, hsa-miR-98-5p
